proprioception
Homo sapiens, Harmonizome dataset GO Biological Process Annotations 2025

The series of events by which an organism senses the position, location, orientation, and movement of the body and its parts. Proprioception is mediated by proprioceptors, sensory nerve terminals found in muscles, tendons, and joint capsules, which give information concerning movements and position of the body. The receptors in the labyrinth are sometimes also considered proprioceptors. (Gene Ontology, GO_0019230)

Link: http://amigo.geneontology.org/amigo/term/GO:0019230
Set type: biological process
Association: gene-biological process associations from curated gene annotations
Measurement: association by literature curation

Genes (1):
TMEM150C
